Factor: gro (groucho)
Species: Drosophila melanogaster
Database: ChIP-Atlas target genes
Method: ChIP-seq peaks within 1 kb of the transcription start site, averaged over public experiments; at most 1,000 genes are listed

Genes ranked by mean peak score (1000):
Ste12DOR, CG12679, Gnpnat, CG18063, aqrs, Ogdh, alpha4GT2, CG12680, numb, CG6295, Lrch, CLIP-190, pyd, glec, Papss, Baldspot, sprt, smash, Gas8, CG12885, Indy, Lime, peo, trn, dpr3,
pes, Cad87A, CG33500, CG31211, CG33946, otk2, Dyrk2, Meltrin, fj, SoxN, CG18754, kuz, Toll-7, B4, comm, chrb, Sema5c, dlp, RecQ5, sick, nclb, TyrR, Svil, CG30016, CG30015,
MtnA, CG8500, sl, fz2, Ziz, LanB2, CG3036, Shrm, wb, Delta, CG13739, Eip75B, GEFmeso, CG42697, FER, CCKLR-17D3, Kdm2, pnt, stx, ras, Gli, CG43658, aqz, Psc, tup,
ph-p, His4:CG33909, His4:CG33905, His4:CG33903, His4:CG33901, His4:CG33889, His4:CG33887, His4:CG33885, His4:CG33883, His4:CG31611, His3:CG33866, His3:CG33863, His3:CG33860, His3:CG33857, His3:CG33854, His3:CG33851, His3:CG33848, His3:CG33845, His3:CG33842, His3:CG33839, His3:CG33836, His3:CG33833, His3:CG33830, His3:CG33827, His3:CG33824,
His3:CG33821, His3:CG33818, His3:CG33815, His3:CG33812, His3:CG33809, His3:CG33806, His3:CG33803, His3:CG31613, His2B:CG33904, His2B:CG33898, His2B:CG33896, His2B:CG33894, His2B:CG33892, His2B:CG33890, His2B:CG33868, Fbxl7, fz, CG30089, Cdc14, LanB1, HnRNP-K, smal, robo2, CG43131, l(3)neo38,
18w, SteXh:CG42398, RhoGAP18B, px, Ten-a, pros, CG17698, Fili, Dscam1, CG32982, tna, InR, bnl, qsm, Cad99C, CG14187, ced-6, laf, Tollo, CG14502, Thor, His2B:CG33910, His2B:CG33902, His2B:CG17949, His2A:CG33829,
His2A:CG33826, His2A:CG33823, His2A:CG33820, His2A:CG33817, His2A:CG33814, His2A:CG33808, His2A:CG31618, Fas3, CG8034, cv-2, SKIP, sdk, RpS28a, Mgat2, Axn, emc, His2A:CG33865, His2A:CG33862, His2A:CG33850, His2A:CG33847, His2A:CG33844, His2A:CG33841, His2A:CG33838, His2A:CG33835, His2A:CG33832,
shot, CenG1A, Socs36E, unc-5, phyl, brk, wun2, wun, gpp, Dmtn, Toll-6, lin-28, for, Dtg, CG42788, drongo, sna, ph-d, wgn, rho, odd, Gmap, sli, kmr, ptc,
Pcif1, cic, E(spl)mbeta-HLH, CG2865, Adhr, insb, Tl, CG8306, bib, dally, tei, zld, Pits, kibra, nmo, Pop4, CG11034, mib1, Df31, ush, lola, fax, Serinc, siz, shn,
Ste:CG33247, Ste:CG33243, Ste:CG33239, Ste:CG33237, Ste:CG33236, E(spl)m5-HLH, sktl, insc, grnd, Doc1, CG10283, tara, rau, comm2, PAN3, CG32486, blot, NetB, His2B:CG33908, His2B:CG33906, His2B:CG33900, His2B:CG33888, His2B:CG33886, His2B:CG33884, His2B:CG33880,
His2B:CG33878, His2B:CG33870, TP53INP, CG15019, klar, dpn, Nrt, BORCS6, CG10479, stan, olf413, bowl, Nost, Jupiter, CG14710, RasGAP1, mthl5, trx, mub, melt, CG42238, Dll, scb, hry, CG13300,
vn, nuf, drl, Mob2, CG45263, Inx2, sty, snRNP-U1-C, gukh, dve, Lasp, Dab, CG43954, His1:CG33813, His1:CG31617, veil, DNAlig3, E(spl)malpha-BFM, Awh, chic, sas, out, hid, pkaap, crp,
NetA, Hsp70Ba, Nuak, kek4, Btk, Inx3, Duox, CG43759, His4:CG33899, His4:CG33897, His4:CG33895, His4:CG33893, His4:CG33891, rgr, Lnpk, mbc, Ubx, Nup98-96, Egfr, lilli, NTPase, gprs, His4:CG33881, His4:CG33879, His4:CG33877,
His4:CG33869, Alk, CG15482, tkv, seq, ktub, Kdm4B, CG33136, CG17724, edl, Chs2, mtgo, Wdr62, TAF1B, Invadolysin, CG12708, salm, l(1)G0320, Ste:CG33238, RpS28b, LRP1, His2B:CG33882, CG14757, jar, cindr,
Ten-m, Adf1, His1:CG33864, His1:CG33849, His1:CG33846, His1:CG33843, His1:CG33840, His1:CG33837, His1:CG33801, side-V, pico, His4:CG33907, inv, Traf4, CG16813, simj, His2B:CG33876, His2B:CG33874, His2B:CG33872, neur, CG13921, pxb, CG11030, Adss, tsh,
omd, flfl, E(spl)m8-HLH, Bicra, yellow-e3, sll, noc, esg, nahoda, lawc, ena, Trf2, His4:CG33875, His4:CG33873, His4:CG33871, rib, ec, Wnt4, TkR86C, Pgant9, Itpr, Gpdh1, CG2162, cib, Unc-115a,
N, yuri, scyl, CG9281, CG15601, pnr, Moca-cyp, Gfat2, ttk, COX7AL2, CG30195, CG2852, gcm, Gbs-70E, E(spl)m2-BFM, CG14450, CG11367, Ste:CG33246, Myc, CG5953, mid, jeb, Imp, CG17681, sns,
exex, rdx, opa, eya, Rubicon, mspo, Zasp52, Eip63E, Lac, Mondo, ap, Syx1A, Hph, CG43711, mura, His2A:CG33859, His2A:CG33856, His2A:CG33853, CycE, jumu, ich, Tis11, Ptx1, Oatp74D, Gclm,
CG17625, kek5, ems, CG11145, ds, not, mirr, srp, jing, CG10581, Cerk, Ste:CG33245, Ste:CG33244, RapGAP1, Cad74A, tai, ct, E2f1, Dsp1, Con, CG9921, CG1354, fend, Sik3, CG42855,
skd, ASPP, zfh1, aos, SpdS, Calr, boi, alphaTub84B, Tailor, DPCoAC, CG5180, lncRNA:CR43337, jbug, ft, ImpL2, CG46460, mam, arm, stg, ps, Myo31DF, CG6094, ogre, jigr1, ed,
Spt-I, SNF4Agamma, Mical, Lim1, Hers, GLaz, Fmr1, Cph, CG3909, CG31698, CG15404, trh, raskol, disco-r, bocks, CG8312, phu, l(3)05822, kra, grn, fz3, SecS, Drat, Dlc90F, aus,
CG16779, hb, CG13894, tutl, spg, ckn, Apc, Dr, CG1142, tinc, cact, CG4278, Alg1, CG8468, CG31223, wg, apt, cno, CG6398, path, RhoL, CG6966, rst, bin3, VepD,
Tet, Tab2, TTLL4B, Rac2, Pgk, E(spl)mgamma-HLH, Dys, Dad, DIP-epsilon, CG3655, CG14478, CG14441, CG14440, CG13982, Bacc, lin-52, ast, S, RN-tre, Ncc69, CG15771, aop, CG42340, CG3918, pdgy,
RpL7-like, JhI-21, CG34164, zip, uzip, spi, ctp, Mad, atos, mRpL11, HtrA2, Mes2, skl, Elp6, mgl, Mipp1, Hr3, Fkbp14, Dic1, CG46321, drn, bab2, Rtnl1, CG13893, eyg,
Cln7, Atet, ATPsynC, SmD3, Oda, Hr39, CG31626, CG15059, zf30C, sfl, Vps8, magu, CG32447, pio, lab, Ste:CG33242, Ste:CG33241, Hsp70Bbb, Alh, Hsp70Bc, CAP, MFS10, E(spl)mdelta-HLH, CG43116, CG32638,
CG15717, Him, flz, dachs, D, Rala, LManII, LManI, Epac, CG13970, CG34347, CG12896, ssp3, shg, crol, cpa, Vps33B, Galphai, Fur1, bdg, RhoGEF3, egr, pdm2, Rh5, Notum, Lrt,
IntS6, CG43736, Rtel1, CG14434, CG31522, pk, fkh, Tm1, CG45218, CG12828, tun, mira, miple2, dpy, Tsp42Ea, RpS21, Pvf3, Pif1B, Pif1A, Mrp4, MYPT-75D, MED25, Hs6st, Fas2, CG8249,
CG3104, CG30159, trbl, tio, sm, klu, eEF1alpha1, PpD3, CG34409, CG12948, lbk, CG10731, RnpS1, PAN2, Fas1, Ccdc114, AIMP1, eve, brwl, Sema1a, CadN, Ste:CG33240, sba, mRpL55, cdi,
CG31141, CG13895, ATPsynD, jvl, eff, dpp, Sin3A, Hsp70Bb, Amph, rt, prd, p130CAS, mRpL22, kst, if, danr, baz, a, Tlk, CtsL1, CG7884, CG5004, CG46339, CG42806, CG33144,
CG11362, mRpL34, brat, Pect, Dg, CG32182, CG16972, CG10348, stumps, gish, Trim9, Rm62, CG1628, osa, CG10301, Ip6k, tou, CG4882, Ntan1, wake, vg, Polr1D, spdo, mRpL53, caup,
CG33155, AGO1, msn, fzr, RpL8, CG31710, vsg, sr, oc, fus, caps, bun, ac, Tpst, SH3PX1, Rab40, Mnt, Kank, CG9876, CG6424, CG46315, CG46311, CG42258, CG34228, twz,
kn, ex, Su(z)2, SREBP, Ppa, NKAIN, Gyc76C, CG42637, tld, drm, Egfrap, grh, 14-3-3zeta, tey, mfrn, HmgZ, Gp93, DCP2, CG6891, CG11109, Arf1, stwl, cnn, Mhcl, CG3919,
CG31637, CG30389, Akt, psq, cwo, Lrr47, Fatp1, pre-lola-G, CG6356, cerv, E(spl)m7-HLH, Def, CG7872, CG31038, zfh2, svp, sog, sd, pyr, mld, in, dar1, bol, amn, Toll-9,
Sirt1, DnaJ-H, CG3847, CG34459, Ypel, CG13784, CBP, ATP8A, dock, Ppn, Mcr, CG3862, CG2004, CG1785, Bsg, sgl, kis, hoip, Pka-C1, L, Nsf2, CG8003, CG7156, CG32066, 14-3-3epsilon,
kay, eg, Gp150, Glut4EF, CG46467, bmm, Tdrd3, TER94, Optix, CG3625, mts, Rack1, Piezo, CG34299, CG3349, Acbp1, wech, nej, Smurf, Pi3K21B, CG6791, CG43072, CG30105, twi, scrib,
hang, Src64B, HDAC1, AnxB11, Tasp1, Scr, Antp, vvl, vnd, Trl, D19B, Cul5, CG43293, CG42507, spri, sbb, rdgBbeta, dnc, dmrt11E, corto, alpha-Man-IIb, ZnT41F, Swip-1, Rbfox1, Rab35,
Ppcs, Muc26B, Mapmodulin, MESR3, Kr, IP3K1, EMC5, CG7255, CG6333, CG3097, CG13917, Akap200, dap, TfAP-2, Sxl, Pdk1, Lk6, CG8036, CG33229, E(spl)m4-BFM, sra, htl, Bin1, neo, cpo,
CG46398, CG12236, moody, crb, btd, abd-A, Rab7, CG8490, CG8173, CG5715, CG3520, Epp, whd, shd, chif, Su(Tpl), KP78b, KP78a, CG4455, Hyls1, CG2519, unc-119, mtTFB1, Sam-S, Ccdc56,
CG11658, Art9, tko, Rpp20, Cdc7, COX6B, RalGPS, CG33932, CG33170, CG33169, CG3226, CG18809, tws, scny, hppy, elm, cnc, bi, Ptpmeg2, Myo10A, Moe, MFS14, MED27, Flo1, Fim,
Exn, Dfd, CG5445, CG30466, CG17646, CG11050, Apoltp, larp, Snx27, Pez, Hr4, Cpr, CG33791, CG18170, CG12104, BobA, homer, betaTub60D, RhoU, Naxe, Liprin-alpha, Frl, CG42671, CG31121
